RNA polymerase III core binding
Canis lupus familiaris, Gene Ontology annotations

Binding to an RNA polymerase III core enzyme, a multisubunit eukaryotic nuclear RNA polymerase typically composed of seventeen subunits.

Identifier: GO:0000994
Parent terms: is a RNA polymerase core enzyme binding
Aspect: molecular function
Evidence codes: IBA biological aspect of ancestor; IEA electronic annotation

Genes annotated directly (1):
- MAF1 (MAF1 homolog, negative regulator of RNA polymerase III): enables, IBA; IEA
